Gene list: TG(18:1(9Z)/18:1(11Z)/20:4(8Z,11Z,14Z,17Z))
Species: Homo sapiens
Database: Harmonizome dataset HMDB Metabolites of Enzymes
Link: http://www.hmdb.ca/metabolites/HMDB49896
Set type: metabolite
Association: protein-metabolite associations by manual literature curation
Measurement: association by literature curation

Genes (34):
CEL LIPG PLB1 PNPLA4 APOE APOC3 LIPA CETP MOGAT3 LIPC APOB CPT1A DGAT2 APOA5 PNLIPRP1 CES1 MOGAT2 SLC27A1 DGAT1 CPT1B LIPE CPT2 MOGAT1 CD36 APOA1
APOA4 MTTP MGLL LPL LIPF P4HB PNLIPRP2 PNLIP PNPLA3
